Chionodraco hamatus: curated Gene Ontology annotations
Source: UniProt-GOA
Evidence codes: EXP inferred from experiment; IDA direct assay; ISS sequence or structural similarity

aspartic-type endopeptidase activity (molecular function, GO:0004190)
- ctsd (Cathepsin D): enables, IDA PMID:10209280

carbonate dehydratase activity (molecular function, GO:0004089)
- ca1 (Carbonic anhydrase 1): enables, EXP PMID:17510781

cytoplasm (cellular component, GO:0005737)
- ca1: located in, EXP PMID:17510781

lysosome (cellular component, GO:0005764)
- ctsd: located in, ISS

proteolysis (biological process, GO:0006508)
- ctsd: involved in, IDA PMID:10209280
